# Aortic aneurysm thoracic

Organism: Homo sapiens
Source: miEAA, MNDR precursor

microRNAs (418):
hsa-let-7g, hsa-let-7i, hsa-mir-1-1, hsa-mir-1-2, hsa-mir-100, hsa-mir-106a, hsa-mir-106b, hsa-mir-107, hsa-mir-10a, hsa-mir-10b, hsa-mir-1179, hsa-mir-1180, hsa-mir-1181, hsa-mir-1183, hsa-mir-1202, hsa-mir-1207, hsa-mir-122, hsa-mir-1224, hsa-mir-1227, hsa-mir-1228, hsa-mir-1229, hsa-mir-1231, hsa-mir-1234, hsa-mir-1236, hsa-mir-1245a,
hsa-mir-1245b, hsa-mir-1246, hsa-mir-1247, hsa-mir-1249, hsa-mir-1256, hsa-mir-1258, hsa-mir-125a, hsa-mir-126, hsa-mir-1260a, hsa-mir-1266, hsa-mir-127, hsa-mir-1271, hsa-mir-1273c, hsa-mir-1275, hsa-mir-1286, hsa-mir-1287, hsa-mir-1290, hsa-mir-1293, hsa-mir-1296, hsa-mir-1297, hsa-mir-1299, hsa-mir-1301, hsa-mir-1303, hsa-mir-1305, hsa-mir-130a,
hsa-mir-130b, hsa-mir-132, hsa-mir-1322, hsa-mir-1323, hsa-mir-133a-1, hsa-mir-133a-2, hsa-mir-134, hsa-mir-135b, hsa-mir-136, hsa-mir-137, hsa-mir-139, hsa-mir-140, hsa-mir-141, hsa-mir-142, hsa-mir-143, hsa-mir-144, hsa-mir-145, hsa-mir-1469, hsa-mir-146a, hsa-mir-146b, hsa-mir-1471, hsa-mir-147a, hsa-mir-147b, hsa-mir-148a, hsa-mir-148b,
hsa-mir-149, hsa-mir-150, hsa-mir-151a, hsa-mir-151b, hsa-mir-152, hsa-mir-154, hsa-mir-155, hsa-mir-15a, hsa-mir-15b, hsa-mir-17, hsa-mir-181c, hsa-mir-181d, hsa-mir-182, hsa-mir-1827, hsa-mir-183, hsa-mir-184, hsa-mir-185, hsa-mir-186, hsa-mir-187, hsa-mir-188, hsa-mir-18a, hsa-mir-18b, hsa-mir-1909, hsa-mir-190a, hsa-mir-190b,
hsa-mir-191, hsa-mir-1915, hsa-mir-192, hsa-mir-193a, hsa-mir-193b, hsa-mir-195, hsa-mir-196b, hsa-mir-197, hsa-mir-198, hsa-mir-199b, hsa-mir-19a, hsa-mir-200a, hsa-mir-200b, hsa-mir-200c, hsa-mir-202, hsa-mir-204, hsa-mir-205, hsa-mir-206, hsa-mir-208a, hsa-mir-208b, hsa-mir-20a, hsa-mir-20b, hsa-mir-21, hsa-mir-210, hsa-mir-211,
hsa-mir-2110, hsa-mir-212, hsa-mir-214, hsa-mir-215, hsa-mir-216a, hsa-mir-216b, hsa-mir-217, hsa-mir-22, hsa-mir-221, hsa-mir-222, hsa-mir-223, hsa-mir-224, hsa-mir-2355, hsa-mir-23a, hsa-mir-23b, hsa-mir-25, hsa-mir-26b, hsa-mir-27a, hsa-mir-27b, hsa-mir-28, hsa-mir-2861, hsa-mir-296, hsa-mir-297, hsa-mir-298, hsa-mir-299,
hsa-mir-29a, hsa-mir-29b-1, hsa-mir-29b-2, hsa-mir-29c, hsa-mir-300, hsa-mir-301a, hsa-mir-301b, hsa-mir-302a, hsa-mir-302b, hsa-mir-302c, hsa-mir-302d, hsa-mir-302e, hsa-mir-302f, hsa-mir-30a, hsa-mir-30b, hsa-mir-30c-1, hsa-mir-30c-2, hsa-mir-30d, hsa-mir-30e, hsa-mir-31, hsa-mir-3148, hsa-mir-3151, hsa-mir-3163, hsa-mir-3186, hsa-mir-3196,
hsa-mir-32, hsa-mir-320a, hsa-mir-320e, hsa-mir-323a, hsa-mir-323b, hsa-mir-324, hsa-mir-325, hsa-mir-326, hsa-mir-328, hsa-mir-330, hsa-mir-331, hsa-mir-335, hsa-mir-337, hsa-mir-338, hsa-mir-339, hsa-mir-33a, hsa-mir-33b, hsa-mir-340, hsa-mir-342, hsa-mir-345, hsa-mir-346, hsa-mir-34a, hsa-mir-34b, hsa-mir-34c, hsa-mir-361,
hsa-mir-362, hsa-mir-363, hsa-mir-365a, hsa-mir-365b, hsa-mir-367, hsa-mir-369, hsa-mir-370, hsa-mir-371a, hsa-mir-372, hsa-mir-373, hsa-mir-374a, hsa-mir-374b, hsa-mir-375, hsa-mir-376b, hsa-mir-376c, hsa-mir-377, hsa-mir-378a, hsa-mir-378b, hsa-mir-378c, hsa-mir-378e, hsa-mir-378f, hsa-mir-378g, hsa-mir-378h, hsa-mir-378i, hsa-mir-379,
hsa-mir-381, hsa-mir-382, hsa-mir-383, hsa-mir-384, hsa-mir-3940, hsa-mir-409, hsa-mir-410, hsa-mir-411, hsa-mir-421, hsa-mir-422a, hsa-mir-423, hsa-mir-424, hsa-mir-425, hsa-mir-4257, hsa-mir-429, hsa-mir-4306, hsa-mir-431, hsa-mir-432, hsa-mir-433, hsa-mir-448, hsa-mir-449a, hsa-mir-449b, hsa-mir-449c, hsa-mir-450b, hsa-mir-451a,
hsa-mir-451b, hsa-mir-452, hsa-mir-454, hsa-mir-455, hsa-mir-483, hsa-mir-484, hsa-mir-485, hsa-mir-487a, hsa-mir-487b, hsa-mir-488, hsa-mir-489, hsa-mir-490, hsa-mir-491, hsa-mir-492, hsa-mir-493, hsa-mir-494, hsa-mir-495, hsa-mir-497, hsa-mir-498, hsa-mir-499a, hsa-mir-499b, hsa-mir-500a, hsa-mir-500b, hsa-mir-501, hsa-mir-502,
hsa-mir-503, hsa-mir-504, hsa-mir-505, hsa-mir-506, hsa-mir-507, hsa-mir-508, hsa-mir-510, hsa-mir-511, hsa-mir-513b, hsa-mir-513c, hsa-mir-517a, hsa-mir-517c, hsa-mir-518b, hsa-mir-518c, hsa-mir-518e, hsa-mir-518f, hsa-mir-519b, hsa-mir-519c, hsa-mir-519d, hsa-mir-519e, hsa-mir-520a, hsa-mir-520b, hsa-mir-520c, hsa-mir-520d, hsa-mir-520e,
hsa-mir-520f, hsa-mir-520g, hsa-mir-520h, hsa-mir-522, hsa-mir-523, hsa-mir-524, hsa-mir-525, hsa-mir-526b, hsa-mir-527, hsa-mir-532, hsa-mir-539, hsa-mir-542, hsa-mir-544a, hsa-mir-544b, hsa-mir-545, hsa-mir-548b, hsa-mir-548c, hsa-mir-551a, hsa-mir-552, hsa-mir-557, hsa-mir-561, hsa-mir-564, hsa-mir-567, hsa-mir-569, hsa-mir-570,
hsa-mir-571, hsa-mir-572, hsa-mir-574, hsa-mir-575, hsa-mir-577, hsa-mir-582, hsa-mir-583, hsa-mir-584, hsa-mir-589, hsa-mir-590, hsa-mir-591, hsa-mir-592, hsa-mir-593, hsa-mir-595, hsa-mir-596, hsa-mir-598, hsa-mir-599, hsa-mir-600, hsa-mir-601, hsa-mir-602, hsa-mir-603, hsa-mir-605, hsa-mir-608, hsa-mir-610, hsa-mir-611,
hsa-mir-612, hsa-mir-614, hsa-mir-615, hsa-mir-616, hsa-mir-617, hsa-mir-619, hsa-mir-621, hsa-mir-622, hsa-mir-624, hsa-mir-625, hsa-mir-627, hsa-mir-628, hsa-mir-629, hsa-mir-630, hsa-mir-632, hsa-mir-633, hsa-mir-635, hsa-mir-636, hsa-mir-637, hsa-mir-638, hsa-mir-640, hsa-mir-641, hsa-mir-642a, hsa-mir-642b, hsa-mir-646,
hsa-mir-647, hsa-mir-648, hsa-mir-650, hsa-mir-652, hsa-mir-654, hsa-mir-655, hsa-mir-657, hsa-mir-658, hsa-mir-659, hsa-mir-660, hsa-mir-661, hsa-mir-662, hsa-mir-663a, hsa-mir-663b, hsa-mir-668, hsa-mir-671, hsa-mir-675, hsa-mir-708, hsa-mir-711, hsa-mir-718, hsa-mir-744, hsa-mir-758, hsa-mir-760, hsa-mir-765, hsa-mir-766,
hsa-mir-767, hsa-mir-769, hsa-mir-873, hsa-mir-874, hsa-mir-885, hsa-mir-922, hsa-mir-92b, hsa-mir-93, hsa-mir-933, hsa-mir-935, hsa-mir-938, hsa-mir-942, hsa-mir-944, hsa-mir-95, hsa-mir-96, hsa-mir-98, hsa-mir-99a, hsa-mir-99b
